Organism: Homo sapiens
Source: Enrichr library Rummagene transcription factors
Set type: gene sets mined from supplementary tables of open-access papers
Resource: https://rummagene.com/

Genes (22):
IRF8 RUNX3 TAL1 RARB EOMES POU2AF1 TWIST1 PBX1 ARID5B NR2F2 ERG PRDM1 HNF4A FOXF1 FLI1 GLI2 FOXA2 FOXF2 FOXL1 TCF4 RUNX2 SPI1

Set: PMC3403900-1752-0509-6-32-S2.txt--BHLHB3 BHLHE41
Study: PMC3403900
